microRNA set: GO0007253 cytoplasmic sequestering of nf kappab
Species: Homo sapiens
Database: miEAA, miRWalk GO mature

microRNAs (22):
- hsa-miR-484
- hsa-miR-214-3p
- hsa-miR-30e-3p
- hsa-miR-24-3p
- hsa-miR-320a-3p
- hsa-miR-92a-3p
- hsa-miR-1-3p
- hsa-miR-34a-5p
- hsa-miR-16-5p
- hsa-miR-106a-5p
- hsa-miR-146a-5p
- hsa-miR-103a-3p
- hsa-let-7b-5p
- hsa-miR-4326
- hsa-miR-361-5p
- hsa-miR-124-3p
- hsa-miR-193b-3p
- hsa-miR-877-3p
- hsa-miR-335-5p
- hsa-miR-122-5p
- hsa-miR-26b-5p
- hsa-miR-200a-3p
